GO term: transcription by RNA polymerase II
Species: Danio rerio
Database: Gene Ontology annotations
Description: The synthesis of RNA from a DNA template by RNA polymerase II (RNAP II), originating at an RNA polymerase II promoter. Includes transcription of messenger RNA (mRNA) and certain small nuclear RNAs (snRNAs).
Identifier: GO:0006366
Synonyms: transcription from Pol II promoter; transcription from RNA polymerase II promoter
Parent terms: is a DNA-templated transcription
Child terms with annotated genes: RNA polymerase II promoter clearance (3); transcription initiation at RNA polymerase II promoter (28); transcription elongation by RNA polymerase II (21); termination of RNA polymerase II transcription (2); mRNA transcription by RNA polymerase II (2); snRNA transcription by RNA polymerase II (4)
Aspect: biological process
Evidence codes: IBA biological aspect of ancestor; IDA direct assay; IEA electronic annotation; IMP mutant phenotype; ISS sequence or structural similarity

Genes annotated directly (6):
- drap1 (DR1 associated protein 1): involved in, IBA
- tbpl1 (TBP-like 1): involved in, IMP PMID:11250159
- nr1i2 (nuclear receptor subfamily 1, group I, member 2): acts upstream of or within, IDA PMID:16197547
- foxd3 (forkhead box D3): acts upstream of or within, IDA PMID:16386728
- gtf2h5 (general transcription factor IIH subunit 5): involved in, IBA
- tbp (TATA box binding protein): acts upstream of or within, IMP PMID:11250159 | involved in, IMP PMID:11250159; IMP PMID:17703193; ISS

Genes annotated directly: involved in, IEA (15):
brf2 ell2 eloal gtf2f2a nfil3 polr2a prdm4 rpap1 snapc2 supt3h taf1 taf4 taf4b taf4l tbpl2

Genes annotated directly: involved in, ISS (4):
- ercc3 (ERCC excision repair 3, TFIIH core complex helicase subunit)
- lhx1a (LIM homeobox 1a)
- polr2g (RNA polymerase II subunit G)
- rbmx (RNA binding motif protein X-linked)

Further genes annotated to more specific terms (47):
- apex1 (apurinic/apyrimidinic endodeoxyribonuclease 1)
- c5ar1 (complement C5a receptor 1)
- cdc73 (cell division cycle 73, Paf1/RNA polymerase II complex component, homolog (S. cerevisiae))
- cdk9 (cyclin dependent kinase 9)
- elob (elongin B)
- eny2 (ENY2 transcription and export complex 2 subunit)
- glyr1 (glyoxylate reductase 1 homolog (Arabidopsis))
- gtf2e1 (general transcription factor IIE subunit 1)
- gtf2f1 (general transcription factor IIF subunit 1)
- gtf2h3 (general transcription factor IIH subunit 3)
- ice2 (interactor of little elongation complex ELL subunit 2)
- ints10 (integrator complex subunit 10)
- ints11 (integrator complex subunit 11)
- ints12 (integrator complex subunit 12)
- ints15 (integrator complex subunit 15)
- ints2 (integrator complex subunit 2)
- ints3 (integrator complex subunit 3)
- ints4 (integrator complex subunit 4)
- ints6l (integrator complex subunit 6 like)
- ints7 (integrator complex subunit 7)
- leo1 (LEO1 component of Paf1/RNA polymerase II complex)
- med8 (mediator complex subunit 8)
- paf1 (PAF1 homolog, Paf1/RNA polymerase II complex component)
- pcid2 (PCI domain containing 2)
- phf2 (PHD finger protein 2)
- polr2b (RNA polymerase II subunit B)
- polr2d (RNA polymerase II subunit D)
- polr2i (RNA polymerase II subunit I)
- polr2m (RNA polymerase II subunit M)
- rprd1b (regulation of nuclear pre-mRNA domain containing 1B)
- sart3 (spliceosome associated factor 3, U4/U6 recycling protein)
- si:ch73-61d6.3 (si:ch73-61d6.3)
- skic8 (SKI8 subunit of superkiller complex)
- slc30a8 (solute carrier family 30 member 8)
- snapc4 (small nuclear RNA activating complex, polypeptide 4)
- ssu72 (SSU72 homolog, RNA polymerase II CTD phosphatase)
- supt4h1 (SPT4 homolog, DSIF elongation factor subunit)
- supt5h (SPT5 homolog, DSIF elongation factor subunit)
- supt6h (SPT6 homolog, histone chaperone and transcription elongation factor)
- taf2 (TAF2 RNA polymerase II, TATA box binding protein (TBP)-associated factor)
- taf6l (TAF6-like RNA polymerase II, p300/CBP-associated factor (PCAF)-associated factor)
- taf8 (TAF8 RNA polymerase II, TATA box binding protein (TBP)-associated factor)
- taf9 (TAF9 RNA polymerase II, TATA box binding protein (TBP)-associated factor)
- tcea2 (transcription elongation factor A (SII), 2)
- tcea3 (transcription elongation factor A (SII), 3)
- tceanc2 (transcription elongation factor A (SII) N-terminal and central domain containing 2)
- wdr82 (WD repeat domain 82)
